intermediate stratum of p3B
Mus musculus (genes given as human orthologs), Harmonizome dataset Allen Brain Atlas Adult Mouse Brain Tissue Gene Expression Profiles

Set type: tissue
Association: gene-tissue associations by differential expression of gene across tissues
Measurement: gene expression by in situ hybridization

High expression (76):
- PCDHB3 (protocadherin beta 3)
- TIPRL (TOR signaling pathway regulator)
- RGR (retinal G protein coupled receptor)
- PLA2R1 (phospholipase A2 receptor 1)
- KRT31 (keratin 31)
- TMPRSS3 (transmembrane serine protease 3)
- OR4K1 (olfactory receptor family 4 subfamily K member 1)
- CFAP251 (cilia and flagella associated protein 251)
- IQCK (IQ motif containing K)
- PITX2 (paired like homeodomain 2)
- IL9R (interleukin 9 receptor)
- MAP3K21 (mitogen-activated protein kinase kinase kinase 21)
- RABGAP1L (RAB GTPase activating protein 1 like)
- LCN8 (lipocalin 8)
- JAG1 (jagged canonical Notch ligand 1)
- FPR2 (formyl peptide receptor 2)
- RHCG (Rh family C glycoprotein)
- NUP155 (nucleoporin 155)
- CFAP107 (cilia and flagella associated protein 107)
- OR51I1 (olfactory receptor family 51 subfamily I member 1)
- EHF (ETS homologous factor)
- CASQ1 (calsequestrin 1)
- CFTR (CF transmembrane conductance regulator)
- ANKRD1 (ankyrin repeat domain 1)
- LY6D (lymphocyte antigen 6 family member D)
- QRICH2 (glutamine rich 2)
- MYNN (myoneurin)
- ARHGAP6 (Rho GTPase activating protein 6)
- OR7A17 (olfactory receptor family 7 subfamily A member 17)
- KLHL1 (kelch like family member 1)
- VASH2 (vasohibin 2)
- EFCAB5 (EF-hand calcium binding domain 5)
- LIX1 (limb and CNS expressed 1)
- GFRA4 (GDNF family receptor alpha 4)
- BATF3 (basic leucine zipper ATF-like transcription factor 3)
- ALDOC (aldolase, fructose-bisphosphate C)
- SLC6A3 (solute carrier family 6 member 3)
- PPP3R2 (protein phosphatase 3 regulatory subunit B, beta)
- DNHD1 (dynein heavy chain domain 1)
- NOX4 (NADPH oxidase 4)
- NTSR1 (neurotensin receptor 1)
- ADGB (androglobin)
- AMN (amnion associated transmembrane protein)
- SLCO1B3 (solute carrier organic anion transporter family member 1B3)
- MAGOHB (mago homolog B, exon junction complex subunit)
- YDJC (YdjC chitooligosaccharide deacetylase homolog)
- LRRC72 (leucine rich repeat containing 72)
- ADGRV1 (adhesion G protein-coupled receptor V1)
- OR51B6 (olfactory receptor family 51 subfamily B member 6)
- HSF5 (heat shock transcription factor 5)
- GK (glycerol kinase)
- KRT16 (keratin 16)
- ABRA (actin binding Rho activating protein)
- ISL2 (ISL LIM homeobox 2)
- GUCY2C (guanylate cyclase 2C)
- CHRNB3 (cholinergic receptor nicotinic beta 3 subunit)
- LY96 (lymphocyte antigen 96)
- SLC10A1 (solute carrier family 10 member 1)
- BPIFB3 (BPI fold containing family B member 3)
- CYP2F1 (cytochrome P450 family 2 subfamily F member 1)
- HCRT (hypocretin neuropeptide precursor)
- LAMP2 (lysosome associated membrane protein 2)
- NCAPG (non-SMC condensin I complex subunit G)
- TH (tyrosine hydroxylase)
- DDC (dopa decarboxylase)
- UGT1A4 (UDP glucuronosyltransferase family 1 member A4)
- CCT7 (chaperonin containing TCP1 subunit 7)
- CREBZF (CREB/ATF bZIP transcription factor)
- OR5A1 (olfactory receptor family 5 subfamily A member 1)
- C1orf146 (chromosome 1 open reading frame 146)
- ITGAE (integrin subunit alpha E)
- IGSF10 (immunoglobulin superfamily member 10)
- FRMPD2 (FERM and PDZ domain containing 2)
- FOXA1 (forkhead box A1)
- ZYG11A (zyg-11 family member A, cell cycle regulator)
- SPNS3 (SPNS lysolipid transporter 3, sphingosine-1-phosphate (putative))

Low expression (147):
- TAGLN2 (transgelin 2)
- FSIP1 (fibrous sheath interacting protein 1)
- TERB2 (telomere repeat binding bouquet formation protein 2)
- OR56A4 (olfactory receptor family 56 subfamily A member 4)
- ARL14 (ARF like GTPase 14)
- HSD3B1 (hydroxy-delta-5-steroid dehydrogenase, 3 beta- and steroid delta-isomerase 1)
- HLTF (helicase like transcription factor)
- UBA1 (ubiquitin like modifier activating enzyme 1)
- ANKEF1 (ankyrin repeat and EF-hand domain containing 1)
- SLC35E4 (solute carrier family 35 member E4)
- ATP10B (ATPase phospholipid transporting 10B (putative))
- CFI (complement factor I)
- C17orf67 (chromosome 17 open reading frame 67)
- ARL5B (ARF like GTPase 5B)
- AOC3 (amine oxidase copper containing 3)
- GMPPB (GDP-mannose pyrophosphorylase B)
- STK17B (serine/threonine kinase 17b)
- GATA4 (GATA binding protein 4)
- RNF7 (ring finger protein 7)
- ZNF608 (zinc finger protein 608)
- GLDN (gliomedin)
- TMEM190 (transmembrane protein 190)
- CD53 (CD53 molecule)
- SCN3A (sodium voltage-gated channel alpha subunit 3)
- LY6G5C (lymphocyte antigen 6 family member G5C)
- HTR5A (5-hydroxytryptamine receptor 5A)
- ADTRP (androgen dependent TFPI regulating protein)
- GRXCR2 (glutaredoxin and cysteine rich domain containing 2)
- KDM5C (lysine demethylase 5C)
- MED22 (mediator complex subunit 22)
- ABCG8 (ATP binding cassette subfamily G member 8)
- GDF9 (growth differentiation factor 9)
- H3C15 (H3 clustered histone 15)
- CABP2 (calcium binding protein 2)
- ADAM18 (ADAM metallopeptidase domain 18)
- STX19 (syntaxin 19)
- MAGEB5 (MAGE family member B5)
- ITPRIP (inositol 1,4,5-trisphosphate receptor interacting protein)
- DPP3 (dipeptidyl peptidase 3)
- DTNA (dystrobrevin alpha)
- SLC46A1 (solute carrier family 46 member 1)
- BCDIN3D (BCDIN3 domain containing RNA methyltransferase)
- LEO1 (LEO1 component of Paf1/RNA polymerase II complex)
- LAYN (layilin)
- PARD3B (par-3 family cell polarity regulator beta)
- TMEM74 (transmembrane protein 74)
- CA1 (carbonic anhydrase 1)
- CMTM2 (CKLF like MARVEL transmembrane domain containing 2)
- C4orf17 (chromosome 4 open reading frame 17)
- ZDHHC19 (zDHHC palmitoyltransferase 19)
- COMMD2 (COMM domain containing 2)
- GRXCR1 (glutaredoxin and cysteine rich domain containing 1)
- ACVR2A (activin A receptor type 2A)
- C20orf173 (chromosome 20 open reading frame 173)
- C11orf91 (chromosome 11 open reading frame 91)
- HFM1 (helicase for meiosis 1)
- STARD8 (StAR related lipid transfer domain containing 8)
- MPP7 (MAGUK p55 scaffold protein 7)
- DMP1 (dentin matrix acidic phosphoprotein 1)
- PLPPR1 (phospholipid phosphatase related 1)
- SLC6A14 (solute carrier family 6 member 14)
- ARL11 (ARF like GTPase 11)
- CBLN3 (cerebellin 3 precursor)
- SUN3 (Sad1 and UNC84 domain containing 3)
- FOXRED2 (FAD dependent oxidoreductase domain containing 2)
- RSPO2 (R-spondin 2)
- TTLL4 (tubulin tyrosine ligase like 4)
- PLPP5 (phospholipid phosphatase 5)
- CCDC39 (coiled-coil domain 39 molecular ruler complex subunit)
- C8G (complement C8 gamma chain)
- METTL4 (methyltransferase 4, N6-adenosine)
- ATP5MC1 (ATP synthase membrane subunit c locus 1)
- MRO (maestro)
- PTBP3 (polypyrimidine tract binding protein 3)
- RILPL2 (Rab interacting lysosomal protein like 2)
- OR6B1 (olfactory receptor family 6 subfamily B member 1)
- TMEM45B (transmembrane protein 45B)
- SPEF2 (sperm flagellar and cilia associated 2)
- TEX55 (testis expressed 55)
- LMX1A (LIM homeobox transcription factor 1 alpha)
- BCL2A1 (BCL2 related protein A1)
- CD36 (CD36 molecule (CD36 blood group))
- RPP25L (ribonuclease P/MRP subunit p25 like)
- ARHGAP9 (Rho GTPase activating protein 9)
- SPACA9 (sperm acrosome associated 9)
- B3GNT2 (UDP-GlcNAc:betaGal beta-1,3-N-acetylglucosaminyltransferase 2)
- SALL3 (spalt like transcription factor 3)
- PDZRN3 (PDZ domain containing ring finger 3)
- ORMDL2 (ORMDL sphingolipid biosynthesis regulator 2)
- ARHGEF39 (Rho guanine nucleotide exchange factor 39)
- GRAMD2A (GRAM domain containing 2A)
- ZNF627 (zinc finger protein 627)
- SEPHS2 (selenophosphate synthetase 2)
- TCP11L2 (t-complex 11 like 2)
- NRTN (neurturin)
- TNFSF8 (TNF superfamily member 8)
- NIPA2 (NIPA magnesium transporter 2)
- HEBP2 (heme binding protein 2)
- DACT1 (dishevelled binding antagonist of beta catenin 1)
- CFAP299 (cilia and flagella associated protein 299)
- ADGRD1 (adhesion G protein-coupled receptor D1)
- SRD5A2 (steroid 5 alpha-reductase 2)
- TGM6 (transglutaminase 6)
- PSMD12 (proteasome 26S subunit, non-ATPase 12)
- ANKDD1B (ankyrin repeat and death domain containing 1B)
- GML (glycosylphosphatidylinositol anchored molecule like)
- REG3A (regenerating family member 3 alpha)
- C2orf81 (chromosome 2 open reading frame 81)
- C16orf46 (chromosome 16 open reading frame 46)
- RAD9B (RAD9 checkpoint clamp component B)
- ZBTB35 (zinc finger and BTB domain containing 35)
- PCP2 (Purkinje cell protein 2)
- NFAM1 (NFAT activating protein with ITAM motif 1)
- HAL (histidine ammonia-lyase)
- TPRKB (TP53RK binding protein)
- ROBO4 (roundabout guidance receptor 4)
- C2orf76 (chromosome 2 open reading frame 76)
- ADA (adenosine deaminase)
- ZBTB6 (zinc finger and BTB domain containing 6)
- ACYP1 (acylphosphatase 1)
- FBXO47 (F-box protein 47)
- CLN8 (CLN8 transmembrane ER and ERGIC protein)
- BSND (barttin CLCNK type accessory subunit beta)
- TECRL (trans-2,3-enoyl-CoA reductase like)
- NOTUM (notum, palmitoleoyl-protein carboxylesterase)
- CNPY1 (canopy FGF signaling regulator 1)
- RAB32 (RAB32, member RAS oncogene family)
- CHST14 (carbohydrate sulfotransferase 14)
- FAM90A1 (family with sequence similarity 90 member A1)
- ZNF277 (zinc finger protein 277)
- KLF11 (KLF transcription factor 11)
- CRYGS (crystallin gamma S)
- ADORA2A (adenosine A2a receptor)
- DIAPH3 (diaphanous related formin 3)
- ESPNL (espin like)
- PKIB (cAMP-dependent protein kinase inhibitor beta)
- PAQR3 (progestin and adipoQ receptor family member 3)
- CLDN18 (claudin 18)
- PCDHGB7 (protocadherin gamma subfamily B, 7)
- NAPA (NSF attachment protein alpha)
- AWAT1 (acyl-CoA wax alcohol acyltransferase 1)
- PRADC1 (protease associated domain containing 1)
- ATL2 (atlastin GTPase 2)
- METTL21C (methyltransferase 21C, AARS1 lysine)
- HYAL4 (hyaluronidase 4)
- TRPV2 (transient receptor potential cation channel subfamily V member 2)
- FIRRM (FIGNL1 interacting regulator of recombination and mitosis)
